Organism: Homo sapiens
Source: Harmonizome dataset DISEASES Text-mining Gene-Disease Association Evidence Scores
Set type: disease
Association: gene-disease associations from automated text-mining of biomedical literature
Measurement: association by text-mining

Genes (148):
- CD82 (CD82 molecule)
- HOXB1 (homeobox B1)
- CST7 (cystatin F)
- FKBP4 (FKBP prolyl isomerase 4)
- PODXL2 (podocalyxin like 2)
- NF2 (NF2, moesin-ezrin-radixin like (MERLIN) tumor suppressor)
- CADM1 (cell adhesion molecule 1)
- NRBP1 (nuclear receptor binding protein 1)
- GSN (gelsolin)
- CFAP100 (cilia and flagella associated protein 100)
- LRP5 (LDL receptor related protein 5)
- SP6 (Sp6 transcription factor)
- CACNA1B (calcium voltage-gated channel subunit alpha1 B)
- TMCC1 (transmembrane and coiled-coil domain family 1)
- PHOX2A (paired like homeobox 2A)
- GSX1 (GS homeobox 1)
- CD4 (CD4 molecule)
- AMER1 (APC membrane recruitment protein 1)
- PSMB4 (proteasome 20S subunit beta 4)
- MBP (myelin basic protein)
- CRLF1 (cytokine receptor like factor 1)
- CDH19 (cadherin 19)
- GGN (gametogenetin)
- CDH8 (cadherin 8)
- SOST (sclerostin)
- BASP1 (brain abundant membrane attached signal protein 1)
- ANKH (ANKH inorganic pyrophosphate transport regulator)
- KIF21A (kinesin family member 21A)
- MYL1 (myosin light chain 1)
- HOXB2 (homeobox B2)
- CSGALNACT1 (chondroitin sulfate N-acetylgalactosaminyltransferase 1)
- PLXND1 (plexin D1)
- ST18 (ST18 C2H2C-type zinc finger transcription factor)
- LMNB1 (lamin B1)
- SPRR1B (small proline rich protein 1B)
- SERPINB4 (serpin family B member 4)
- PHGDH (phosphoglycerate dehydrogenase)
- NR2F6 (nuclear receptor subfamily 2 group F member 6)
- KLF15 (KLF transcription factor 15)
- SEMA6A (semaphorin 6A)
- MC1R (melanocortin 1 receptor)
- WIPF2 (WAS/WASL interacting protein family member 2)
- TBX20 (T-box transcription factor 20)
- ZBTB32 (zinc finger and BTB domain containing 32)
- DDOST (dolichyl-diphosphooligosaccharide--protein glycosyltransferase non-catalytic subunit)
- PLXNA1 (plexin A1)
- SERPINA9 (serpin family A member 9)
- LAX1 (lymphocyte transmembrane adaptor 1)
- UNC93B1 (unc-93B1 regulator of TLR signaling)
- CD2BP2 (CD2 cytoplasmic tail binding protein 2)
- ACE (angiotensin I converting enzyme)
- A1BG (alpha-1-B glycoprotein)
- POMC (proopiomelanocortin)
- NDUFB8 (NADH:ubiquinone oxidoreductase subunit B8)
- KRT6B (keratin 6B)
- NT5C1A (5'-nucleotidase, cytosolic IA)
- TP63 (tumor protein p63)
- PAX7 (paired box 7)
- RAET1E (retinoic acid early transcript 1E)
- METTL13 (methyltransferase 13, eEF1A N-terminus and K55)
- PRTN3 (proteinase 3)
- KRIT1 (KRIT1 ankyrin repeat containing)
- TES (testin LIM domain protein)
- MYL3 (myosin light chain 3)
- HOXB4 (homeobox B4)
- ZMYND10 (zinc finger MYND-type containing 10)
- PER1 (period circadian regulator 1)
- SATB2 (SATB homeobox 2)
- MYBPC1 (myosin binding protein C1)
- NF1 (neurofibromin 1)
- PLAT (plasminogen activator, tissue type)
- HTRA3 (HtrA serine peptidase 3)
- CAND2 (cullin associated and neddylation dissociated 2 (putative))
- ALB (albumin)
- OPRL1 (opioid related nociceptin receptor 1)
- FOXD3 (forkhead box D3)
- PPCS (phosphopantothenoylcysteine synthetase)
- ENO2 (enolase 2)
- ACRV1 (acrosomal vesicle protein 1)
- SZRD1 (SUZ RNA binding domain containing 1)
- GHR (growth hormone receptor)
- CD79A (CD79a molecule)
- YME1L1 (YME1 like 1 ATPase)
- PPP1R14A (protein phosphatase 1 regulatory inhibitor subunit 14A)
- MYOG (myogenin)
- NAA10 (N-alpha-acetyltransferase 10, NatA catalytic subunit)
- GPC3 (glypican 3)
- IGF1 (insulin like growth factor 1)
- HOXA1 (homeobox A1)
- FGF9 (fibroblast growth factor 9)
- PCSK7 (proprotein convertase subtilisin/kexin type 7)
- LAMC2 (laminin subunit gamma 2)
- PTPRN2 (protein tyrosine phosphatase receptor type N2)
- FXYD1 (FXYD domain containing ion transport regulator 1)
- NRTN (neurturin)
- LSS (lanosterol synthase)
- PIDD1 (p53-induced death domain protein 1)
- MYF5 (myogenic factor 5)
- CR2 (complement C3d receptor 2)
- NOTCH1 (notch receptor 1)
- TTPA (alpha tocopherol transfer protein)
- PGLS (6-phosphogluconolactonase)
- GABBR1 (gamma-aminobutyric acid type B receptor subunit 1)
- MYOD1 (myogenic differentiation 1)
- CALCA (calcitonin related polypeptide alpha)
- SERPING1 (serpin family G member 1)
- GREM2 (gremlin 2, DAN family BMP antagonist)
- DCC (DCC netrin 1 receptor)
- NELFCD (negative elongation factor complex member C/D)
- FICD (FIC domain protein adenylyltransferase)
- CHD7 (chromodomain helicase DNA binding protein 7)
- PRIMA1 (proline rich membrane anchor 1)
- MARK3 (microtubule affinity regulating kinase 3)
- NMT1 (N-myristoyltransferase 1)
- CPN1 (carboxypeptidase N subunit 1)
- TSPO (translocator protein)
- SALL4 (spalt like transcription factor 4)
- LBR (lamin B receptor)
- SULT2B1 (sulfotransferase family 2B member 1)
- RER1 (retention in endoplasmic reticulum sorting receptor 1)
- MCRIP2 (MAPK regulated corepressor interacting protein 2)
- WEE1 (WEE1 G2 checkpoint kinase)
- SERPINC1 (serpin family C member 1)
- NTF4 (neurotrophin 4)
- NTRK1 (neurotrophic receptor tyrosine kinase 1)
- PHYH (phytanoyl-CoA 2-hydroxylase)
- MLLT1 (MLLT1 super elongation complex subunit)
- CANX (calnexin)
- ADO (2-aminoethanethiol dioxygenase)
- CEACAM6 (CEA cell adhesion molecule 6)
- NDUFB11 (NADH:ubiquinone oxidoreductase subunit B11)
- FGF2 (fibroblast growth factor 2)
- GDNF (glial cell derived neurotrophic factor)
- SERPIND1 (serpin family D member 1)
- RICTOR (RPTOR independent companion of MTOR complex 2)
- NTN1 (netrin 1)
- EXTL3 (exostosin like glycosyltransferase 3)
- CX3CL1 (C-X3-C motif chemokine ligand 1)
- LY96 (lymphocyte antigen 96)
- CXCL13 (C-X-C motif chemokine ligand 13)
- RRM1 (ribonucleotide reductase catalytic subunit M1)
- IFNA1 (interferon alpha 1)
- ACKR1 (atypical chemokine receptor 1 (Duffy blood group))
- IGFBP3 (insulin like growth factor binding protein 3)
- NPS (neuropeptide S)
- IGFBP2 (insulin like growth factor binding protein 2)
- IVL (involucrin)
- C3 (complement C3)

Set: facial paralysis
